Set: depression
Species: Homo sapiens
Database: Harmonizome dataset HPO Gene-Disease Associations
Description: A condition characterized by pervasive dysphoric mood, loss of interests, and inability to experience pleasure. (Human Phenotype Ontology, HP_0000716)
Link: http://compbio.charite.de/hpoweb/showterm?id=HP:0000716
Set type: phenotype
Association: gene-phenotype associations by mapping disease genes to disease phenotypes
Measurement: association by data aggregation

Genes (35):
- CSF1R (colony stimulating factor 1 receptor)
- TWNK (twinkle mtDNA helicase)
- BCS1L (BCS1 ubiquinol-cytochrome c reductase complex chaperone)
- PRKAR1A (protein kinase cAMP-dependent type I regulatory subunit alpha)
- DNAJC5 (DnaJ heat shock protein family (Hsp40) member C5)
- CLN6 (CLN6 transmembrane ER protein)
- ATP2A2 (ATPase sarcoplasmic/endoplasmic reticulum Ca2+ transporting 2)
- TBX1 (T-box transcription factor 1)
- GNAS (GNAS complex locus)
- FGF14 (fibroblast growth factor 14)
- SPAST (spastin)
- HMBS (hydroxymethylbilane synthase)
- DRD2 (dopamine receptor D2)
- CPOX (coproporphyrinogen oxidase)
- PPT1 (palmitoyl-protein thioesterase 1)
- HTT (huntingtin)
- ATXN10 (ataxin 10)
- SGCE (sarcoglycan epsilon)
- PPP2R2B (protein phosphatase 2 regulatory subunit Bbeta)
- SLC20A2 (solute carrier family 20 member 2)
- POLG (DNA polymerase gamma, catalytic subunit)
- PRKCG (protein kinase C gamma)
- C9orf72 (C9orf72-SMCR8 complex subunit)
- FMO3 (flavin containing dimethylaniline monoxygenase 3)
- FMR1 (fragile X messenger ribonucleoprotein 1)
- PRNP (prion protein (Kanno blood group))
- JPH3 (junctophilin 3)
- PINK1 (PTEN induced kinase 1)
- PDE11A (phosphodiesterase 11A)
- MECP2 (methyl-CpG binding protein 2)
- PANK2 (pantothenate kinase 2)
- TBP (TATA-box binding protein)
- DCTN1 (dynactin subunit 1)
- GBA1 (glucosylceramidase beta 1)
- ATP1A3 (ATPase Na+/K+ transporting subunit alpha 3)
